Relations of Homo sapiens ADAM17 in MSigDB transcription factor motif sets, through Pathway Commons

ADAM17 has its expression controlled by MAZ; NR1H3; SP1.